microRNA set: MKS complex (GO:0036038)
Species: Homo sapiens
Database: miEAA, GO Annotations indirect mature

microRNAs (181):
hsa-let-7e-5p, hsa-miR-103a-2-5p, hsa-miR-106b-5p, hsa-miR-1208, hsa-miR-1227-3p, hsa-miR-124-3p, hsa-miR-1266-5p, hsa-miR-1273h-5p, hsa-miR-1283, hsa-miR-1298-5p, hsa-miR-1304-3p, hsa-miR-1321, hsa-miR-142-5p, hsa-miR-148b-3p, hsa-miR-149-3p, hsa-miR-150-5p, hsa-miR-15a-3p, hsa-miR-16-1-3p, hsa-miR-17-5p, hsa-miR-1827, hsa-miR-183-3p, hsa-miR-186-5p, hsa-miR-18a-5p, hsa-miR-18b-5p, hsa-miR-1910-3p,
hsa-miR-192-5p, hsa-miR-1976, hsa-miR-19b-3p, hsa-miR-20a-3p, hsa-miR-20a-5p, hsa-miR-20b-5p, hsa-miR-214-5p, hsa-miR-217-5p, hsa-miR-218-5p, hsa-miR-223-3p, hsa-miR-2278, hsa-miR-24-1-5p, hsa-miR-24-2-5p, hsa-miR-24-3p, hsa-miR-2467-3p, hsa-miR-26b-5p, hsa-miR-298, hsa-miR-30b-3p, hsa-miR-30c-1-3p, hsa-miR-30c-2-3p, hsa-miR-3121-3p, hsa-miR-3133, hsa-miR-3159, hsa-miR-3162-5p, hsa-miR-3173-3p,
hsa-miR-3185, hsa-miR-3190-5p, hsa-miR-32-3p, hsa-miR-324-3p, hsa-miR-331-5p, hsa-miR-335-3p, hsa-miR-340-5p, hsa-miR-34b-3p, hsa-miR-3606-3p, hsa-miR-3612, hsa-miR-3614-5p, hsa-miR-3618, hsa-miR-3664-3p, hsa-miR-3672, hsa-miR-3689a-3p, hsa-miR-3689b-3p, hsa-miR-3689c, hsa-miR-371b-3p, hsa-miR-380-5p, hsa-miR-383-3p, hsa-miR-3926, hsa-miR-3929, hsa-miR-4252, hsa-miR-4257, hsa-miR-4279,
hsa-miR-4284, hsa-miR-4329, hsa-miR-4433a-3p, hsa-miR-4438, hsa-miR-4443, hsa-miR-4452, hsa-miR-4463, hsa-miR-4478, hsa-miR-4480, hsa-miR-4481, hsa-miR-449b-3p, hsa-miR-4512, hsa-miR-4517, hsa-miR-4518, hsa-miR-4537, hsa-miR-455-3p, hsa-miR-455-5p, hsa-miR-4640-5p, hsa-miR-4649-3p, hsa-miR-4678, hsa-miR-4695-5p, hsa-miR-4697-3p, hsa-miR-4717-5p, hsa-miR-4720-3p, hsa-miR-4722-3p,
hsa-miR-4726-5p, hsa-miR-4728-5p, hsa-miR-4735-3p, hsa-miR-4739, hsa-miR-4745-5p, hsa-miR-4756-3p, hsa-miR-4756-5p, hsa-miR-4757-5p, hsa-miR-4761-5p, hsa-miR-4768-3p, hsa-miR-4775, hsa-miR-4779, hsa-miR-4804-3p, hsa-miR-485-5p, hsa-miR-5007-3p, hsa-miR-513a-3p, hsa-miR-513c-3p, hsa-miR-5186, hsa-miR-519d-3p, hsa-miR-544a, hsa-miR-548s, hsa-miR-555, hsa-miR-5590-3p, hsa-miR-561-5p, hsa-miR-563,
hsa-miR-564, hsa-miR-5704, hsa-miR-583, hsa-miR-610, hsa-miR-619-5p, hsa-miR-636, hsa-miR-6499-3p, hsa-miR-650, hsa-miR-6500-3p, hsa-miR-6504-3p, hsa-miR-6508-3p, hsa-miR-6511a-5p, hsa-miR-6514-3p, hsa-miR-6515-5p, hsa-miR-6516-5p, hsa-miR-652-3p, hsa-miR-665, hsa-miR-6727-3p, hsa-miR-6730-3p, hsa-miR-6744-3p, hsa-miR-6747-3p, hsa-miR-6760-3p, hsa-miR-6760-5p, hsa-miR-6778-3p, hsa-miR-6779-5p,
hsa-miR-6780a-5p, hsa-miR-6785-5p, hsa-miR-6788-5p, hsa-miR-6799-5p, hsa-miR-6807-3p, hsa-miR-6807-5p, hsa-miR-6811-3p, hsa-miR-6814-5p, hsa-miR-6830-5p, hsa-miR-6847-3p, hsa-miR-6861-5p, hsa-miR-6864-3p, hsa-miR-6878-3p, hsa-miR-6883-5p, hsa-miR-6884-5p, hsa-miR-6891-5p, hsa-miR-6895-5p, hsa-miR-7106-5p, hsa-miR-7151-3p, hsa-miR-7160-5p, hsa-miR-758-5p, hsa-miR-765, hsa-miR-7850-5p, hsa-miR-7977, hsa-miR-8063,
hsa-miR-8069, hsa-miR-873-3p, hsa-miR-887-5p, hsa-miR-9-5p, hsa-miR-92a-3p, hsa-miR-93-5p
